Organism: Macaca mulatta
Source: Gene Ontology annotations
Aspect: molecular function
Evidence codes: IBA biological aspect of ancestor; IEA electronic annotation

Genes annotated directly (8):
- IP6K1: enables, IBA; IEA
- IP6K2: enables, IBA; IEA
- IP6K3: enables, IBA; IEA
- ITPKA (inositol-trisphosphate 3-kinase A): enables, IBA
- ITPKB (inositol-trisphosphate 3-kinase B): enables, IBA
- ITPKC (inositol-trisphosphate 3-kinase C): enables, IBA
- PPIP5K1 (diphosphoinositol pentakisphosphate kinase 1): enables, IEA; IBA
- PPIP5K2 (diphosphoinositol pentakisphosphate kinase 2): enables, IEA; IBA

GO term: inositol hexakisphosphate kinase activity
Catalysis of the reaction: ATP + 1D-myo-inositol hexakisphosphate = ADP + diphospho-1D-myo-inositol-pentakisphosphate. The isomeric configuration of diphospho-1D-myo-inositol-pentakisphosphate (PP-IP5) is unknown.
Identifier: GO:0000828
Synonyms: IP6 kinase
Parent terms: is a phosphotransferase activity, phosphate group as acceptor; is a inositol phosphate kinase activity
Child terms with annotated genes: inositol hexakisphosphate 6-kinase activity (1); inositol hexakisphosphate 5-kinase activity (1); inositol hexakisphosphate 1-kinase activity (2)
